Organism: Mus musculus
Source: miEAA, GO Annotations indirect mature

microRNAs (163):
mmu-let-7a-5p mmu-let-7b-5p mmu-let-7c-5p mmu-let-7d-5p mmu-let-7e-5p mmu-let-7f-5p mmu-let-7g-5p mmu-let-7i-5p mmu-miR-1187 mmu-miR-1192 mmu-miR-124-3p mmu-miR-124-5p mmu-miR-129-5p mmu-miR-134-5p mmu-miR-136-5p mmu-miR-137-3p mmu-miR-138-5p mmu-miR-141-3p mmu-miR-146a-5p mmu-miR-148a-3p mmu-miR-153-3p mmu-miR-155-5p mmu-miR-15a-5p mmu-miR-15b-5p mmu-miR-16-5p
mmu-miR-17-5p mmu-miR-181a-5p mmu-miR-182-5p mmu-miR-185-5p mmu-miR-1894-3p mmu-miR-1894-5p mmu-miR-1897-5p mmu-miR-1906 mmu-miR-1907 mmu-miR-190a-5p mmu-miR-1928 mmu-miR-1929-5p mmu-miR-194-5p mmu-miR-1943-5p mmu-miR-1958 mmu-miR-195a-5p mmu-miR-1961 mmu-miR-1962 mmu-miR-1970 mmu-miR-19b-3p mmu-miR-200a-3p mmu-miR-200c-3p mmu-miR-204-5p mmu-miR-20a-5p mmu-miR-214-3p
mmu-miR-21a-5p mmu-miR-221-3p mmu-miR-222-3p mmu-miR-24-3p mmu-miR-26a-5p mmu-miR-27a-3p mmu-miR-297a-5p mmu-miR-297b-3p mmu-miR-297b-5p mmu-miR-297c-3p mmu-miR-297c-5p mmu-miR-29a-3p mmu-miR-29b-3p mmu-miR-29c-3p mmu-miR-301b-3p mmu-miR-3057-5p mmu-miR-3059-5p mmu-miR-3065-5p mmu-miR-3082-5p mmu-miR-30a-5p mmu-miR-30b-5p mmu-miR-30c-5p mmu-miR-30d-5p mmu-miR-30e-5p mmu-miR-31-5p
mmu-miR-322-5p mmu-miR-323-3p mmu-miR-324-3p mmu-miR-329-3p mmu-miR-335-3p mmu-miR-338-3p mmu-miR-340-5p mmu-miR-344d-3p mmu-miR-344e-3p mmu-miR-344g-3p mmu-miR-3470a mmu-miR-3473a mmu-miR-3473c mmu-miR-34a-3p mmu-miR-34a-5p mmu-miR-34b-5p mmu-miR-3572-3p mmu-miR-362-3p mmu-miR-362-5p mmu-miR-363-3p mmu-miR-369-3p mmu-miR-374b-5p mmu-miR-376c-3p mmu-miR-377-3p mmu-miR-384-5p
mmu-miR-410-3p mmu-miR-425-5p mmu-miR-466a-3p mmu-miR-466a-5p mmu-miR-466d-3p mmu-miR-466d-5p mmu-miR-466e-3p mmu-miR-466e-5p mmu-miR-466f-3p mmu-miR-466i-3p mmu-miR-466i-5p mmu-miR-466k mmu-miR-466l-3p mmu-miR-466l-5p mmu-miR-466m-3p mmu-miR-466n-3p mmu-miR-466o-3p mmu-miR-466p-5p mmu-miR-466q mmu-miR-467b-3p mmu-miR-467c-3p mmu-miR-467d-3p mmu-miR-467e-3p mmu-miR-467f mmu-miR-467g
mmu-miR-485-5p mmu-miR-494-3p mmu-miR-495-3p mmu-miR-497a-5p mmu-miR-503-5p mmu-miR-5132-5p mmu-miR-540-3p mmu-miR-543-3p mmu-miR-568 mmu-miR-599 mmu-miR-665-3p mmu-miR-669b-5p mmu-miR-669c-3p mmu-miR-669f-3p mmu-miR-669m-3p mmu-miR-687 mmu-miR-690 mmu-miR-694 mmu-miR-695 mmu-miR-7013-3p mmu-miR-706 mmu-miR-709 mmu-miR-712-5p mmu-miR-7217-5p mmu-miR-741-3p
mmu-miR-742-3p mmu-miR-758-3p mmu-miR-759 mmu-miR-760-3p mmu-miR-761 mmu-miR-7b-5p mmu-miR-877-5p mmu-miR-879-5p mmu-miR-882 mmu-miR-9-5p mmu-miR-92a-3p mmu-miR-96-5p mmu-miR-98-5p

microRNA set: inner ear morphogenesis (GO:0042472)
